Organism: Mus musculus
Source: Mouse Genome Informatics, Mammalian Phenotype annotations of single-gene genotypes

Genes whose perturbation gives this phenotype (26):
- a (nonagouti): A<y>/a PMID:5468422
- Cd151 (CD151 antigen): Cd151<tm1Nki>/Cd151<tm1Nki> PMID:17015618; Cd151<tm1Lka>/Cd151<tm1Lka> PMID:18787104
- Clec2h (C-type lectin domain family 2, member h): Clec2h<tm1.1Apma>/Clec2h<tm1.1Apma> PMID:35318366
- Col4a3 (collagen, type IV, alpha 3): Col4a3<tm1Jhm>/Col4a3<tm1Jhm> PMID:24262794; Col4a3<tm1Dec>/Col4a3<tm1Dec> PMID:20197625
- Col4a4 (collagen, type IV, alpha 4): Col4a4<bwk>/Col4a4<bwk> PMID:24522496
- Col4a5 (collagen, type IV, alpha 5): Col4a5<em1Keha>/Y PMID:30582011
- Crim1 (cysteine rich transmembrane BMP regulator 1): Crim1<Gt(KST264)Byg>/Crim1<Gt(KST264)Byg> PMID:17460146
- Ddr1 (discoidin domain receptor family, member 1): Ddr1<tm1Wfv>/Ddr1<tm1Wfv> PMID:15200417
- E2f2 (E2F transcription factor 2): E2f2<tm1Zubi>/E2f2<tm1Zubi> PMID:11754817
- Fas (Fas cell surface death receptor): Fas<lpr>/Fas<lpr>
- Gdnf (glial cell line derived neurotrophic factor): Gdnf<tm1Lmgd>/Gdnf<+> PMID:20943767
- Gprc5a (G protein-coupled receptor, family C, group 5, member A): Gprc5a<em1Jaap>/Gprc5a<em1Jaap> PMID:29636387
- Grm1 (glutamate receptor, metabotropic 1): Grm1<crv4>/Grm1<crv4> PMID:21356376; Grm1<crv4>/Grm1<+> PMID:21356376
- Ins2 (insulin II): Ins2<Akita>/Ins2<Akita> PMID:22297672
- Itga3 (integrin alpha 3): Itga3<tm1Jak>/Itga3<tm1Jak> PMID:8951069
- Lamb2 (laminin, beta 2): Lamb2<tm1Jrs>/Lamb2<tm1Jrs> PMID:7670489; Lamb2<npht>/Lamb2<npht> PMID:24293254
- Lep (leptin): Lep<ob>/Lep<ob> PMID:20634301
- Lmx1b (LIM homeobox transcription factor 1 beta): Lmx1b<tm1Rjo>/Lmx1b<tm1Rjo> PMID:9590288
- Mtss1 (MTSS I-BAR domain containing 1): Mtss1<tm1Pla>/Mtss1<tm1Pla> PMID:21406566
- Myo1e (myosin IE): Myo1e<tm1.1Flv>/Myo1e<tm1.1Flv> PMID:19005011; Myo1e<tm1.1Flv>/Myo1e<tm1.1Flv> PMID:22811491
- Myo9a (myosin IXa): Myo9a<em1Atuf>/Myo9a<em1Atuf> PMID:33412162
- Pkn1 (protein kinase N1): Pkn1<tm1Kik>/Pkn1<tm1Kik> PMID:23223530
- Rhpn1 (rhophilin, Rho GTPase binding protein 1): Rhpn1<tm1Ktry>/Rhpn1<tm1Ktry> PMID:25071083
- Rrm2b (ribonucleotide reductase M2 B (TP53 inducible)): Rrm2b<Gt(OST85254)Lex>/Rrm2b<Gt(OST85254)Lex> PMID:15723268
- Rtn3 (reticulon 3): Rtn3<tm1Yanr>/Rtn3<tm1Yanr> PMID:35596061
- Wt1 (WT1 transcription factor): Wt1<tm1.1Lahe>/Wt1<+> PMID:19797313

Phenotype: increased renal glomerulus basement membrane thickness
increased width of the layer of extracellular matrix that lies between the endothelium of the glomerular capillaries and the podocytes of the inner or visceral layer of the Bowman capsule
Identifier: MP:0011409
Synonyms: GBM thickening; thick renal glomerulus basement membrane; thickened renal glomerulus basement membrane
Parent terms: is a abnormal renal glomerulus basement membrane thickness
